# protein catabolic process in the vacuole

Organism: Canis lupus familiaris
Source: Gene Ontology annotations
Aspect: biological process
Evidence codes: IEA electronic annotation

The chemical reactions and pathways resulting in the breakdown of a protein in the vacuole, usually by the action of vacuolar proteases.

Genes annotated directly (1):
- GID4 (GID complex subunit 4 homolog): involved in, IEA

Further genes annotated to more specific terms (9):
CLN3, CTSH, GBA1, PLBD1, SMURF2, SORL1, TPP1, VMA12, VPS13A

Identifier: GO:0007039
Parent terms: is a protein catabolic process
Child terms with annotated genes: lysosomal protein catabolic process (9)
